# late endosome membrane

Organism: Drosophila melanogaster
Source: Gene Ontology annotations
Aspect: cellular component
Evidence codes: EXP inferred from experiment; IBA biological aspect of ancestor; IDA direct assay; IEA electronic annotation; ISS sequence or structural similarity

The lipid bilayer surrounding a late endosome.

Genes annotated directly (27):
- dor (deep orange): located in, EXP PMID:10549280; IEA
- comm (commissureless): located in, IDA PMID:12050141
- Lrrk (Leucine-rich repeat kinase): located in, IDA PMID:22171073
- Npc1a (Niemann-Pick type C-1a): located in, ISS
- ru (roughoid): located in, IDA PMID:17304216
- Vps13 (Vacuolar protein sorting 13): located in, IDA PMID:28107480; IEA
- Vps29 (Vacuolar protein sorting 29): located in, IDA PMID:22791894
- CG6707 (uncharacterized protein): is active in, IBA | located in, ISS; IEA
- acs (arcus): located in, EXP PMID:22574197; IEA
- car (carnation): located in, EXP PMID:10549280; IEA
- rho (rhomboid): located in, IDA PMID:17304216
- path (pathetic): located in, EXP PMID:22574197; IEA
- pHCl-2 (pH-sensitive chloride channel 2): located in, IDA PMID:32269334; IEA
- Start1 (Start1): is active in, IBA | located in, ISS
- Rab7 (Rab7): located in, EXP PMID:11136982; IDA PMID:22791894; EXP PMID:23418349; EXP PMID:24327558; 1 more
- Vps16B (Vacuolar protein sorting 16B): located in, ISS; IEA
- dsb (debris buster): located in, IDA PMID:28821389
- CG4080 (uncharacterized protein): is active in, IBA | located in, ISS
- spin (spinster): located in, IDA PMID:12408844; IEA
- HPS4 (Hermansky-Pudlak Syndrome 4): located in, IDA PMID:19684574
- Trpml (Transient receptor potential cation channel, mucolipin): located in, IDA PMID:22863314
- Vps11 (Vacuolar protein sorting 11): located in, ISS; IEA
- ema (endosomal maturation defective): located in, EXP PMID:20194640; IEA
- CG42638 (uncharacterized protein): located in, IDA PMID:22863314
- S (Star): is active in, IBA | located in, IDA PMID:17304216
- Vps39 (Vacuolar protein sorting 39): located in, ISS; IEA
- lt (light): located in, EXP PMID:31194677; IEA

Genes annotated directly: located in, IEA (20):
CG12645, CG13510, CG13511, CG13516, CG13559, CG30196, CG30269, CG30273, CG32280, CG4250, CG42565, CG42566, Hmt-1, Lamtor1, Mvb12, Vamp7, Vps16A, Vps37B, Vps4, Vsp37A

Genes annotated directly: is active in, IBA (5):
- Bulli (bulli)
- Vps36 (Vacuolar protein sorting 36)
- CG6005 (uncharacterized protein)
- CG32225 (uncharacterized protein)
- Lamp1 (Lamp1)

Further genes annotated to more specific terms (1):
- Rab5 (Rab5)

Identifier: GO:0031902
Parent terms: is a endosome membrane; part of late endosome
Child terms with annotated genes: multivesicular body membrane (2)
